Organism: Homo sapiens
Source: Harmonizome dataset GO Biological Process Annotations 2025
Set type: biological process
Association: gene-biological process associations from curated gene annotations
Measurement: association by literature curation

Genes (17):
- ACIN1 (apoptotic chromatin condensation inducer 1)
- BARD1 (BRCA1 associated RING domain 1)
- C1QBP (complement C1q binding protein)
- PCBP4 (poly(rC) binding protein 4)
- PTBP1 (polypyrimidine tract binding protein 1)
- RBM20 (RNA binding motif protein 20)
- RBMX (RNA binding motif protein X-linked)
- RNPS1 (RNA binding protein with serine rich domain 1)
- SAP18 (Sin3A associated protein 18)
- SFSWAP (splicing factor SWAP)
- SRSF10 (serine and arginine rich splicing factor 10)
- SRSF12 (serine and arginine rich splicing factor 12)
- SRSF4 (serine and arginine rich splicing factor 4)
- SRSF6 (serine and arginine rich splicing factor 6)
- SRSF7 (serine and arginine rich splicing factor 7)
- SRSF9 (serine and arginine rich splicing factor 9)
- U2AF2 (U2 small nuclear RNA auxiliary factor 2)

Gene set: negative regulation of mRNA processing
Any process that stops, prevents, or reduces the frequency, rate or extent of mRNA processing. (Gene Ontology, GO_0050686)
Link: http://amigo.geneontology.org/amigo/term/GO:0050686
